Transcription factor: wda (will decrease acetylation)
Species: Drosophila melanogaster
Database: TransmiR v3, ChIP-seq

Level 1: binding at a predicted promoter (151):
dme-bantam, dme-let-7, dme-mir-10, dme-mir-100, dme-mir-1001, dme-mir-1003, dme-mir-1005, dme-mir-1006, dme-mir-1007, dme-mir-1008, dme-mir-1009, dme-mir-1010, dme-mir-1012, dme-mir-1013, dme-mir-1015, dme-mir-1016, dme-mir-10404, dme-mir-11, dme-mir-11182, dme-mir-12, dme-mir-125, dme-mir-13b-2, dme-mir-14, dme-mir-184, dme-mir-193,
dme-mir-2279, dme-mir-2283, dme-mir-2489, dme-mir-2492, dme-mir-2493, dme-mir-2494, dme-mir-2497, dme-mir-2498, dme-mir-2500, dme-mir-2501, dme-mir-2535b, dme-mir-263a, dme-mir-275, dme-mir-276a, dme-mir-277, dme-mir-278, dme-mir-279, dme-mir-281-1, dme-mir-281-2, dme-mir-283, dme-mir-284, dme-mir-2a-1, dme-mir-2a-2, dme-mir-2b-1, dme-mir-2b-2,
dme-mir-303, dme-mir-304, dme-mir-305, dme-mir-306, dme-mir-307a, dme-mir-308, dme-mir-310, dme-mir-311, dme-mir-312, dme-mir-313, dme-mir-315, dme-mir-317, dme-mir-318, dme-mir-33, dme-mir-34, dme-mir-3641, dme-mir-3642, dme-mir-3643, dme-mir-3644, dme-mir-3645, dme-mir-375, dme-mir-4911, dme-mir-4913, dme-mir-4914, dme-mir-4915,
dme-mir-4917, dme-mir-4940, dme-mir-4942, dme-mir-4943, dme-mir-4944, dme-mir-4946, dme-mir-4948, dme-mir-4949, dme-mir-4951, dme-mir-4952, dme-mir-4953, dme-mir-4954, dme-mir-4955, dme-mir-4956, dme-mir-4957, dme-mir-4958, dme-mir-4959, dme-mir-4960, dme-mir-4961, dme-mir-4962, dme-mir-4964, dme-mir-4965, dme-mir-4967, dme-mir-4968, dme-mir-4969,
dme-mir-4970, dme-mir-4971, dme-mir-4972, dme-mir-4974, dme-mir-4975, dme-mir-4977, dme-mir-4978, dme-mir-4980, dme-mir-4981, dme-mir-4984, dme-mir-4987, dme-mir-7, dme-mir-79, dme-mir-8, dme-mir-929, dme-mir-92a, dme-mir-92b, dme-mir-9370, dme-mir-9371, dme-mir-9372, dme-mir-9373, dme-mir-9374, dme-mir-9375, dme-mir-9377, dme-mir-9378,
dme-mir-9379, dme-mir-9380, dme-mir-9381, dme-mir-9382, dme-mir-9383, dme-mir-9384, dme-mir-9388, dme-mir-956, dme-mir-965, dme-mir-966, dme-mir-967, dme-mir-970, dme-mir-980, dme-mir-982, dme-mir-986, dme-mir-989, dme-mir-991, dme-mir-992, dme-mir-994, dme-mir-995, dme-mir-996, dme-mir-998, dme-mir-999, dme-mir-9b, dme-mir-9c,
dme-mir-iab-8
